Organism: Homo sapiens
Source: Rat Genome Database disease ontology annotations
Evidence codes: IAGP association of genotype and phenotype

Genes annotated directly (1):
- PSMG2 (proteasome assembly chaperone 2): IAGP from ClinVar; IAGP from OMIM; IAGP from ClinVar PMID:16199547; 3 more

Disease: proteosome-associated autoinflammatory syndrome 4
A proteasome-associated autoinflammatory syndrome that is characterized by onset of panniculitis and erythematous skin lesions in early infancy with variable features of lymphadenopathy, myositis, delayed motor and speech development and autoimmune features and that has material basis in compound heterozygous mutation in the PSMG2 gene on chromosome 18p11.
Identifier: DOID:0060915
Synonyms: PRAAS4; PROTEASOME-ASSOCIATED AUTOINFLAMMATORY SYNDROME 4; PSMG2-RELATED CONDITION
Parent terms: is a autosomal recessive disease; is a proteasome-associated autoinflammatory syndrome
